Herpes zoster with nervous system complications
Homo sapiens, Enrichr library PheWeb 2019

Set type: genes mapped to variants associated with a trait
Resource: http://pheweb.sph.umich.edu/

Genes (21):
ACAD11, ACTRT1, COL4A2, DAB2, DAOA, DCAF8L2, DNAJC13, DOCK11, EIF2S3, ENOX2, FAAH2, FAM47B, FGF19, FMR1, HOOK1, IL1RAPL1, MAGEB10, PRDX4, SLC15A3, TAFA5, ZXDB
